ABHD14B (Homo sapiens): relations recorded in curated interaction databases

ABHD14B interacts with AAR2 (BioGRID) [PMID 28515276]; CHORDC1 (BioGRID) [PMID 35831314]; DUSP1 (BioGRID) [PMID 27432908]; DUSP2 (BioGRID) [PMID 27432908]; DUSP4 (BioGRID) [PMID 27432908]; ENG (IntAct/BioGRID) [PMID 31540324]; GSTP1 (BioGRID) [PMID 35831314]; MAPK3 (IntAct/BioGRID) [PMID 32707033]; MCM2 (BioGRID) [PMID 25963833]; MTNR1A (IntAct/BioGRID) [PMID 26514267]; MYC (BioGRID) [PMID 29467282]; NANS (BioGRID) [PMID 35831314]; NR2C2 (BioGRID) [PMID 30463901]; PRKN (BioGRID) [PMID 35256949, 35987950]; RAB21 (BioGRID) [PMID 35831314]; RAF1 (BioGRID) [PMID 36244648]; SAR1B (BioGRID) [PMID 35271311]; SH2D3C (IntAct/BioGRID) [PMID 31980649]; SLC22A4 (BioGRID) [PMID 33961781]; TIPARP (BioGRID) [PMID 35439318]; TKT (BioGRID) [PMID 26344197]; TLK1 (IntAct/BioGRID) [PMID 32707033]; TLK2 (IntAct/BioGRID) [PMID 32707033]; TRIM67 (BioGRID) [PMID 36215168]; ZRANB1 (BioGRID) [PMID 35944360].